Organism: Homo sapiens
Source: Harmonizome dataset GO Biological Process Annotations 2025
Set type: biological process
Association: gene-biological process associations from curated gene annotations
Measurement: association by literature curation

Genes (17):
- AGR2 (anterior gradient 2, protein disulphide isomerase family member)
- BBS7 (Bardet-Biedl syndrome 7)
- EPHB3 (EPH receptor B3)
- FGFR2 (fibroblast growth factor receptor 2)
- FOXF1 (forkhead box F1)
- GLI1 (GLI family zinc finger 1)
- ID2 (inhibitor of DNA binding 2)
- NIPBL (NIPBL cohesin loading factor)
- PDGFRA (platelet derived growth factor receptor alpha)
- RAB4A-AS1 (RAB4A antisense RNA 1)
- RBPMS2 (RNA binding protein, mRNA processing factor 2)
- SFRP5 (secreted frizzled related protein 5)
- SIX2 (SIX homeobox 2)
- SOX11 (SRY-box transcription factor 11)
- SOX17 (SRY-box transcription factor 17)
- STRA6 (signaling receptor and transporter of retinol STRA6)
- TCF21 (transcription factor 21)

Set: digestive tract morphogenesis
The process in which the anatomical structures of the digestive tract are generated and organized. The digestive tract is the anatomical structure through which food passes and is processed. (Gene Ontology, GO_0048546)
Link: http://amigo.geneontology.org/amigo/term/GO:0048546
